# negative regulation of Golgi to plasma membrane protein transport

Organism: Rattus norvegicus
Source: Gene Ontology annotations
Aspect: biological process
Evidence codes: IBA biological aspect of ancestor; IEA electronic annotation; ISO sequence orthology; ISS sequence or structural similarity

Any process that stops, prevents, or reduces the frequency, rate or extent of the transport of proteins from the Golgi to the plasma membrane.

Genes annotated directly (6):
- Aldh7a1 (aldehyde dehydrogenase 7 family, member A1): involved in, ISS; ISO
- Anxa13 (annexin A13): involved in, ISO
- Csk (C-terminal Src kinase): involved in, IEA; ISO
- Lypla1 (lysophospholipase 1): acts upstream of or within, ISO | involved in, IBA
- Lyplal1 (lysophospholipase-like 1): acts upstream of or within, ISO
- Pkdcc (protein kinase domain containing, cytoplasmic): involved in, IEA; ISO

Identifier: GO:0042997
Synonyms: down regulation of Golgi to plasma membrane protein transport; down-regulation of Golgi to plasma membrane protein transport; downregulation of Golgi to plasma membrane protein transport
Parent terms: is a regulation of Golgi to plasma membrane protein transport; is a negative regulation of protein transport; is a negative regulation of protein localization to plasma membrane
Regulates: negatively regulates Golgi to plasma membrane protein transport
